Transcription factor: SRCAP (Snf2 related CREBBP activator protein)
Species: Homo sapiens
Database: ChEA3 tissue library, circulatory
Content: genes co-expressed with the factor in samples of this tissue

Co-expressed genes (300):
PRRC2A, SETD1B, POM121, ATN1, RERE, KMT2D, PRRC2B, EP400, PRR12, BAZ2A, MAML1, KMT2B, SKI, CREBBP, PTPN23, BRPF3, KDM2A, CRAMP1, POLR2A, ARHGAP23, SRRM2, SETD1A, RAVER1, HNRNPUL2-BSCL2, MGRN1,
POM121C, TNRC18, HCFC1, UPF1, PHF8, ZMIZ1, UBAP2L, RP11-384K6.6, SMG7, SEC16A, ZNF609, CIC, PI4KA, ZNF592, CHERP, LARP1, CDC42BPB, MLXIP, ZNF142, CICP16, EP300, PCNX3, TECPR2, MBD6, MEF2D,
RAI1, FBRS, ZSWIM8, PRMT2IP, CCDC97, YLPM1, DENND4B, ARHGAP17, SUFU, SMARCA4, FAM193A, BAHD1, TNPO2, MDC1, CNOT3, CASC3, BCORL1, BAHCC1, SAP130, NCOR2, ATXN2L, ARID1A, TRRAP, RIPOR1, PEAR1,
CSNK1D, MLLT1, BCL9, WIZ, MEGF8, ENG, HSPG2, TBC1D10B, WDTC1, LTBP3, MTSS2, EHD2, SYMPK, PLAGL2, SELENON, GLYR1, PROSER1, NOMO3, RAB43, GTPBP1, FBXL7, DVL3, ZC3H7B, PIP5K1C, PSKH1,
FOXP4, SLC9A1, ABCC1, PRKACA, MED1, NCOA6, ATP13A1, CPSF7, GANAB, DCAF7, PIEZO1, TTYH3, CARM1, PCGF2, RPRD2, MARK2, SLC35A4, RANBP10, TMEM127, NAA60, RNF44, CNNM3, MYD88, MED15, PXN,
FAM120A, ANKHD1-EIF4EBP3, CASKIN2, HGSNAT, GLI3, AC255361.1, FHIP2B, CAMTA2, TGOLN2, DOT1L, KHSRP, PHF2, ARHGEF17, ANKRD11, CTDSP2, MAU2, TSC2, GGA3, GPATCH8, ZNF512B, HIRA, SCAF1, LRCH4, ASAP1, HNRNPUL1,
PML, ULK1, MED12, BAG6, SRP68, MAN2A2, DLGAP4, TMEM94, ELF4, HDAC7, TCF7L1, ANKS1A, FBXO10, SF1, EPN2, ANKFY1, CLSTN3, TGFB1, ZFAND3, ERC1, ZMIZ2, DAB2IP, DGCR2, RGP1, SUPT6H,
ACTN4, DAG1, TRIM62, MARK4, KCND1, AGPAT3, ZNF319, VWF, SMG6, ILRUN, PCBP1, STRN4, TBC1D13, PPP6R1, SAMD4B, GATA2, TRAPPC9, EIF4G1, SLC23A2, MINK1, CTC-281F24.5, ADAR, ZNF618, ATXN1L, IP6K1,
TM9SF4, SP2, TBKBP1, SLC38A12, ECE1, ATF6B, RPAP1, ZSWIM4, ATG2A, ATF7, RFX1, RPTOR, ZC3H3, PITPNM2, INF2, STAT6, CC2D1A, MED24, ZFP41, ADD1, BCL9L, TPP1, BICRA, STX16, CLCN6,
CLPTM1, UBQLN4, TMEM214, NFE2L1, GSK3A, FURIN, ZBED3, PRKXP1, EDC3, DAP, AP3D1, H6PD, MAP2K7, ZMYM3, ZYX, MTCL2, DNM2, REPIN1, UQCRFS1P1, PNPLA2, MLLT6, PIAS3, FAM171A1, INTS1, GBF1,
MAPK7, FOXRED2, LRP10, MAP2K5, HSPA5, NID1, CLCN7, MEN1, PLXND1, ERF, COL4A2, C1QTNF6, XPO7, ZCCHC14, PPP1R9B, NDOR1, PHF12, BRD2, NCKAP5L, TRIM25, ARMCX4, ENTREP3, ZNF710, PPRC1, ANKRD52,
EXTL3, CEP170B, CTD-2545G14.7, HTT, UBP1, RNF10, SYNGAP1, SPPL2B, ZNF316, NEK9, ZDHHC8, CLEC16A, RIN3, PRCC, SYNPO, GPR107, GOLGA1, GNA12, APP, MED25, UNKL, DOCK6, MADD, ZBTB12, CRTC2
